Synaptic Vesicle Pathway
Homo sapiens, miEAA, miRPathDB WikiPathways mature

microRNAs (8):
hsa-miR-147a, hsa-miR-3141, hsa-miR-34a-5p, hsa-miR-3960, hsa-miR-574-3p, hsa-miR-6781-5p, hsa-miR-711, hsa-miR-8072
